GO term: pyruvate kinase activity
Species: Macaca mulatta
Database: Gene Ontology annotations
Description: Catalysis of the reaction: ADP + H+ + phosphoenolpyruvate = ATP + pyruvate.
Identifier: GO:0004743
Parent terms: is a phosphotransferase activity, alcohol group as acceptor
Aspect: molecular function
Evidence codes: IBA biological aspect of ancestor; IEA electronic annotation

Genes annotated directly (5):
- PKM (pyruvate kinase M1/2): enables, IEA
- PARP6 (poly(ADP-ribose) polymerase family member 6): enables, IEA
- PKLR (pyruvate kinase L/R): enables, IBA; IEA
- A0A1D5R147: enables, IBA; IEA
- LOC710798 (pyruvate kinase PKM): enables, IBA; IEA
